# phosphate transmembrane transporter activity

Organism: Aspergillus nidulans FGSC A4
Source: Gene Ontology annotations
Aspect: molecular function
Evidence codes: IBA biological aspect of ancestor; IEA electronic annotation

Enables the transfer of phosphate ions from one side of a membrane to the other, up its concentration gradient. The transporter binds the solute and undergoes a series of conformational changes. Transport works equally well in either direction and is driven by a chemiosmotic source of energy. Secondary active transporters include symporters and antiporters.

Genes annotated directly (6):
- ANIA_00469 (protein Pho87): enables, IBA
- ANIA_00870 (putative mitochondrial phosphate carrier protein (Mir1)): enables, IBA; IEA
- ANIA_01612 (phosphate transporter): enables, IBA
- ANIA_02977 (putative mitochondrial phosphate carrier protein): enables, IBA; IEA
- ANIA_04733 (uncharacterized protein): enables, IBA
- ANIA_10782 (putative mitochondrial phosphate transporter Pic2): enables, IBA; IEA

Genes annotated directly: enables, IEA (4):
- ANIA_03781 (uncharacterized protein)
- ANIA_08956 (uncharacterized protein)
- ANIA_10343 (inorganic phosphate transporter)
- ANIA_11011 (inorganic phosphate transporter)

Identifier: GO:0005315
Synonyms: inorganic phosphate transmembrane transporter activity
Parent terms: is a secondary active transmembrane transporter activity
Child terms with annotated genes: sodium:phosphate symporter activity (4)
